Organism: Homo sapiens
Source: GenCC gene-disease validity submissions

Genes (1):
- RP1L1 (RP1 like 1): strong (autosomal dominant, Ambry Genetics); strong (autosomal dominant, Labcorp Genetics (formerly Invitae)) PMID:19657028 PMID:20826268; strong (autosomal dominant, Laboratory for Molecular Medicine); supportive (autosomal dominant, Orphanet) PMID:20826268; 2 more

Disease: occult macular dystrophy
Identifier: MONDO:0013316
